GO term: actin cortical patch organization
Species: Caenorhabditis elegans
Database: Gene Ontology annotations
Description: A process that is carried out at the cellular level and results in the assembly, arrangement of constituent parts, or disassembly of an actin cortical patch, a discrete actin-containing structure found at the plasma membrane in cells, at sites of endocytosis.
Identifier: GO:0044396
Synonyms: actin cortical patch organisation
Parent terms: is a cellular component organization; part of cortical actin cytoskeleton organization
Aspect: biological process
Evidence codes: IBA biological aspect of ancestor

Genes annotated directly (2):
- arx-1 (Actin-related protein 3): involved in, IBA
- arx-4 (putative actin-related protein 2/3 complex subunit 2): involved in, IBA
